pole-3 (DNA polymerase epsilon subunit 3)
Caenorhabditis elegans, GTRD 18.06

Method: at least one ChIP-seq meta-cluster of the factor in the promoter, -1000 to +100 bp from the transcription start site

Bound genes (25):
- C53B7.8 (ncRNA)
- cox-6A (Cytochrome c oxidase subunit 6A, mitochondrial)
- F32E10.10 (ncRNA)
- F38E11.14 (ncRNA)
- F44E5.4 (Heat shock protein 70)
- F44E5.5 (Heat shock protein 70)
- F54D8.7 (ncRNA)
- fil-2 (Lipase)
- ift-43 (Intraflagellar transport protein 43 homolog)
- kin-14 (Tyrosine-protein kinase)
- M02F4.t1 (tRNA-Gly)
- M02F4.t2 (tRNA-Glu)
- pck-2 (Phosphoenolpyruvate carboxykinase)
- rpl-3 (Large ribosomal subunit protein uL3)
- rpr-1 (ncRNA)
- T03F7.14 (ncRNA)
- T03F7.8 (ncRNA)
- W03C9.9 (ncRNA)
- wrt-3 (Warthog protein 3)
- Y23H5B.10 (ncRNA)
- Y23H5B.7 (pseudo)
- Y75B12B.11 (DUF7808 domain-containing protein)
- Y75B12B.12 (ncRNA)
- ZK994.7 (ncRNA)
- ZK994.t2 (tRNA-Lys)
